Organism: Homo sapiens
Source: SMPDB, Enrichment Map gene sets

Genes (11):
- AKR1C4 (aldo-keto reductase family 1 member C4)
- AKR1D1 (aldo-keto reductase family 1 member D1)
- CYP11A1 (cytochrome P450 family 11 subfamily A member 1)
- CYP11B1 (cytochrome P450 family 11 subfamily B member 1)
- CYP11B2 (cytochrome P450 family 11 subfamily B member 2)
- CYP17A1 (cytochrome P450 family 17 subfamily A member 1)
- CYP21A2 (cytochrome P450 family 21 subfamily A member 2)
- HSD11B1 (hydroxysteroid 11-beta dehydrogenase 1)
- HSD11B2 (hydroxysteroid 11-beta dehydrogenase 2)
- HSD3B1 (hydroxy-delta-5-steroid dehydrogenase, 3 beta- and steroid delta-isomerase 1)
- HSD3B2 (hydroxy-delta-5-steroid dehydrogenase, 3 beta- and steroid delta-isomerase 2)

Pathway: Adrenal Hyperplasia Type 5 or Congenital Adrenal Hyperplasia Due to 17 alpha-Hydroxylase Deficiency
Identifier: SMP0000372
